GO0001776 leukocyte homeostasis
Mus musculus, miEAA, miRWalk GO mature

microRNAs (23):
mmu-miR-541-5p, mmu-miR-16-5p, mmu-miR-15a-5p, mmu-miR-17-5p, mmu-miR-449a-5p, mmu-miR-497a-5p, mmu-miR-181a-5p, mmu-miR-195a-5p, mmu-miR-221-3p, mmu-miR-34c-5p, mmu-miR-503-5p, mmu-miR-210-3p, mmu-miR-106b-5p, mmu-miR-125b-5p, mmu-miR-34a-5p, mmu-miR-10a-5p, mmu-miR-21a-5p, mmu-miR-30e-5p, mmu-miR-29b-3p, mmu-miR-9-5p, mmu-miR-340-5p, mmu-miR-181a-1-3p, mmu-miR-24-3p
